Organism: Mus musculus
Source: miEAA, GO Annotations indirect mature

microRNAs (13):
mmu-miR-1192 mmu-miR-124-3p mmu-miR-181a-5p mmu-miR-182-3p mmu-miR-329-3p mmu-miR-362-3p mmu-miR-466f-3p mmu-miR-466q mmu-miR-467f mmu-miR-495-3p mmu-miR-669c-3p mmu-miR-758-3p mmu-miR-9-5p

microRNA set: nuclear pore complex assembly (GO:0051292)
